pH-gated sodium channel activity
Xenopus tropicalis, Gene Ontology annotations

A gated channel activity that enables the transmembrane transfer of a sodium ion by a channel that opens in response to a change in pH.

Identifier: GO:0160125
Parent terms: is a ligand-gated sodium channel activity; is a pH-gated monoatomic ion channel activity
Aspect: molecular function
Evidence codes: IBA biological aspect of ancestor

Genes annotated directly (1):
- LOC116411522 (acid-sensing ion channel 1C-like): enables, IBA
